# regulation of histone methylation (GO:0031060)

Organism: Caenorhabditis elegans
Source: WormEnrichr library GO Biological Process GeneRIF Predicted zscore
Set type: genes predicted for the term from their co-expression with genes already linked to it

Genes (200):
ham-3, fbxc-51, rsp-2, mcm-7, rad-54.L2, dcr-1, wrm-1, unc-59, cks-1, ska-1, sin-3, tres-1, ZK484.3, F12F6.1, cdl-1, ztf-8, hel-1, epc-1, him-1, ubc-3, ctr-9, xpo-1, kle-2, C05D9.7, pig-1,
ceh-86, jmjd-2, efl-1, hcp-6, scc-1, nyn-2, lsy-22, ulp-2, ced-9, bmk-1, W05H9.2, sas-6, ccep-97, evl-14, inx-2, prp-8, smc-3, cdt-1, C41D11.3, cec-5, cdc-14, citk-2, jhdm-1, mcd-1, gldr-2,
dpff-1, bet-2, ceh-38, baz-2, rfc-3, nova-1, bltp-2, lin-54, pcmd-1, ekl-4, cec-4, elof-1, spr-5, dpy-26, nrd-1, R09F10.3, phf-15, ctf-4, teg-4, tim-1, rbr-2, zen-4, F54D5.5, ndc-80, clsp-1,
dpy-21, lin-35, cdk-4, snpc-4, emb-5, C50F2.2, mes-4, thoc-2, chd-1, cec-8, trr-1, smrd-1, set-2, cdc-5L, athp-2, rsp-6, spdl-1, F33E2.5, rif-1.1, mix-1, mes-3, asd-1, F59E12.9, fcd-2, C35E7.5,
isw-1, chd-7, F53H1.4, sex-1, cht-1, hrpf-2, smc-4, cfp-1, cnt-2, gon-4, pole-1, K04G7.1, tam-1, apc-1, gfl-1, cbp-1, rig-4, pqe-1, adr-1, T05H10.4, chdp-1, ced-4, swsn-4, tag-65, wnk-1,
scc-3, atm-1, pola-1, swsn-6, his-72, knl-2, citk-1, EEED8.15, F44F1.6, let-526, aspm-1, plk-1, dpy-27, sys-1, npp-8, hrpa-1, top-1, lex-1, mrg-1, apc-17, ubr-5, let-418, pbrm-1, panl-3, brc-1,
hlh-2, set-25, dscc-1, inx-3, orc-4, sur-2, Y42H9AR.4, lin-65, lin-53, capg-1, xnp-1, ZK1053.4, hst-6, npp-10, htz-1, top-2, pqn-21, hsr-9, dog-1, snrp-200, bub-3, sam-4, swsn-1, lsd-1, cya-1,
npp-3, sftb-1, rtfo-1, icp-1, smk-1, phf-10, sdc-1, attf-2, Y4C6B.1, swsn-7, gei-6, cyb-1, cyk-4, hmg-1.1, lsy-12, mis-12, ani-1, brf-1, swsn-2.2, cdc-25.2, bath-9, mys-1, leo-1, set-21, E02D9.1
